MP_ABNORMAL_HEART_RIGHT_ATRIUM_MORPHOLOGY
Mus musculus, MSigDB 2026.2.Mm, Mammalian Phenotype Ontology

any structural anomaly of the right upper chamber of the heart

Exact source: MP:0003922

Members (45):
- Popdc2 (popeye domain containing 2)
- H13 (histocompatibility 13)
- Irx4 (Iroquois homeobox 4)
- Gata4 (GATA binding protein 4)
- Srsf10 (serine and arginine-rich splicing factor 10)
- Mef2c (myocyte enhancer factor 2C)
- Myo18b (myosin XVIIIb)
- Atg16l1 (autophagy related 16 like 1)
- Smg9 (SMG9 nonsense mediated mRNA decay factor)
- Cap2 (cyclase associated actin cytoskeleton regulatory protein 2)
- Prmt7 (protein arginine N-methyltransferase 7)
- Cfap53 (cilia and flagella associated protein 53)
- Raf1 (Raf1 proto-oncogene, serine/threonine kinase)
- Myh10 (myosin, heavy polypeptide 10, non-muscle)
- Carm1 (coactivator-associated arginine methyltransferase 1)
- Xpnpep1 (X-prolyl aminopeptidase (aminopeptidase P) 1, soluble)
- Grk2 (G protein-coupled receptor kinase 2)
- Trappc9 (trafficking protein particle complex 9)
- Rpgrip1l (Rpgrip1-like)
- Speg (SPEG complex locus)
- Xirp2 (xin actin-binding repeat containing 2)
- Sema3d (sema domain, immunoglobulin domain (Ig), short basic domain, secreted, (semaphorin) 3D)
- Pikfyve (phosphoinositide kinase, FYVE type zinc finger containing)
- Klf3 (Kruppel-like transcription factor 3 (basic))
- Ssr2 (signal sequence receptor, beta)
- Sema3a (sema domain, immunoglobulin domain (Ig), short basic domain, secreted, (semaphorin) 3A)
- Cyfip2 (cytoplasmic FMR1 interacting protein 2)
- Tcf21 (transcription factor 21)
- Nkx2-5 (NK2 homeobox 5)
- Coro1c (coronin, actin binding protein 1C)
- 4933434E20Rik
- Shox2 (SHOX homeobox 2)
- Popdc1 (popeye domain cAMP effector 1)
- Gata5 (GATA binding protein 5)
- Tbx3 (T-box 3)
- Cog6 (component of oligomeric golgi complex 6)
- Jarid2 (jumonji and AT-rich interaction domain containing 2)
- Tbx5 (T-box 5)
- Hif3a (hypoxia inducible factor 3, alpha subunit)
- Pth1r (parathyroid hormone 1 receptor)
- Adgrl2 (adhesion G protein-coupled receptor L2)
- Rxra (retinoid X receptor alpha)
- Prickle1 (prickle planar cell polarity protein 1)
- Prkag2 (protein kinase, AMP-activated, gamma 2 non-catalytic subunit)
- Crkl (Crk like proto-oncogene, adaptor protein)
